Organism: Rattus norvegicus
Source: Alliance of Genome Resources disease annotations
Evidence codes: IEA electronic annotation

Associated genes (1):
- Mast3 (microtubule associated serine/threonine kinase 3): implicated via orthology, IEA based on MAST3 (Hsa)

Disease: developmental and epileptic encephalopathy 108
A developmental and epileptic encephalopathy characterized by onset of multiple types of seizures in the first 2 years of life that has material basis in heterozygous mutation in the MAST3 gene on chromosome 19p13.
Identifier: DOID:0070394
Synonyms: DEE108; early infantile epileptic encephalopathy 108
Parent terms: is a autosomal dominant disease; is a developmental and epileptic encephalopathy
